Organism: Macaca mulatta
Source: Gene Ontology annotations
Aspect: molecular function
Evidence codes: IBA biological aspect of ancestor; IEA electronic annotation

Genes annotated directly (1):
- HMGCR (3-hydroxy-3-methylglutaryl-CoA reductase): enables, IBA; IEA

GO term: hydroxymethylglutaryl-CoA reductase (NADPH) activity
Catalysis of the reaction: (R)-mevalonate + CoA + 2 NADP+ = (S)-3-hydroxy-3-methylglutaryl-CoA + 2 H+ + 2 NADPH.
Identifier: GO:0004420
Parent terms: is a oxidoreductase activity, acting on the CH-OH group of donors, NAD or NADP as acceptor
